PMC6547541-13059 2019 1713 MOESM2 ESM.xlsx-PageRank DN-Unnamed 20
Homo sapiens, Enrichr library Rummagene signatures

Study: PMC6547541
Set type: gene sets mined from supplementary tables of open-access papers
Resource: https://rummagene.com/

Labelled down (351):
BCL3, BCL6, BCL6B, BHLHA15, BUD23, C6, CAMK1, CAMK1D, CAMKK2, CBX4, CCNE1, CCNH, CD4, CDC34, CDC37, CDC6, CDH13, CDK9, CDX2, CEBPA, CEBPD, CEBPG, CELSR2, CHEK2, CHMP1A,
CILK1, CRTC2, CRY2, CTDSP1, CTH, CTNNBIP1, CTNND1, DAPK3, DAXX, DDX11, DDX11L8, DDX12P, DDX6, DNAJC2, DNM2, DNTTIP1, DOT1L, E2F1, EBF1, EEF2, EGFR, EGLN2, EIF2AK3, EIF2AK4, EIF4G1,
EIF5, ELP1, EP300, ERCC3, ERF, ERP29, ESR1, ETS1, EXOSC5, F12, F2, F2RL1, FABP4, FBXW11, FGF10, FKBP8, FLII, FRMD8, FRMD8P1, FZD2, FZD5, G6PC1, GMCL1, GMCL2, GPRC5C,
GSPT1, GTF2H4, GTF3C1, H1-2, HAMP, HCFC1, HGS, HIF1A, HMG20B, HMGA1, HNRNPAB, HNRNPR, HNRNPUL1, HOXB2, HSBP1, HSF1, IGF2, ILK, INO80E, INPPL1, IRAK1, IREB2, IRF5, IRF6, IRF7,
ITGA6, JUN, KANK2, KAT5, KDM5C, KDM6A, KHSRP, KLF6, LBH, LEFTY1, LEPR, LGR4, LMNA, LSM14A, LTF, MACROH2A2, MAML1, MAN2B1, MAP2K3, MAP3K5, MAVS, MBTD1, MECP2, MED1, MED12,
MED15, MED25, MED31, MEGF8, MET, MGRN1, MICAL2, MIF4GD, MKKS, MKNK1, MKNK2, MLLT1, MN1, MNAT1, MNDA, MNT, MNX1, MORF4L1, MRTFA, MTA1, MYBBP1A, MYBL2, NAA60, NACC1, NCOA2,
NEDD4L, NFE2L3, NFIA, NFKB2, NFKBIB, NFKBIL1, NFXL1, NFYC, NKX6-1, NME1-NME2, NME2, NME2P1, NOP2, NOS1, NPAS2, NPNT, NR2F2, NR2F6, NR5A2, NSD3, NUP85, ONECUT1, ORC1, OTUD7B, OTX1,
OVOL1, P2RY1, PATZ1, PAWR, PBX1, PCK1, PDPK1, PDPK2P, PIM1, PINK1, PIR, PIWIL2, PIWIL4, PKIG, PLA2G10, PLA2G1B, PNRC1, POFUT1, POLD1, POLDIP3, POLR2H, POM121, POM121B, POM121C, POU2AF1,
POU6F2, PPRC1, PRCC, PRDM16, PRKD2, PRKDC, PROX1, PSMB10, PTGES2, PTK2B, PTPA, PTPN22, PYHIN1, RAB27A, RAF1, RALY, RB1CC1, RBM14, RBM14-RBM4, RBM15B, RBM39, RBPJ, RBPMS2, RBX1, REL,
RGS2, RHOG, RLIM, RNF25, RNF40, RNF41, RNH1, RPL39, RPL7, RPL9, RPLP0, RPLP0P6, RPS2, RPS6KB2, RTF1, RUVBL2, S1PR1, SAFB2, SALL2, SAMHD1, SATB1, SAV1, SCAP, SCRT2, SCYL1,
SEC16B, SETD1B, SF3B4, SFPQ, SIRT7, SIX3, SLC9A1, SMAD1, SMAD6, SMARCA2, SMARCB1, SMARCD1, SMARCD3, SMG5, SMO, SMYD3, SNAPC5, SNRNP70, SNRPA, SORBS3, SOX8, SPRED2, SRCAP, SRPK1, SRSF9,
SSB, STAT1, STK16, STRAP, SUPT5H, TADA3, TAF11, TAF15, TAF6, TAF8, TARBP2, TCF19, TCF3, TCF7L1, TEAD4, TET2, TFAM, TFE3, TFPT, TGIF2, THRAP3, TICAM1, TIPARP, TNFRSF1B, TNFSF13,
TNIP2, TOB2, TOP1, TP53INP1, TRADD, TRAF7, TRIB2, TRIM11, TRIM24, TRIM38, TRIM8, TSKU, TSPAN8, U2AF2, UBAP2, UBXN2A, USP16, USP21, VARS2, VTN, WDR5, WWC1, XRCC6, YAP1, ZBTB16,
ZBTB22, ZBTB26, ZBTB7A, ZFHX3, ZFP36, ZMIZ2, ZNF205, ZNF213, ZNF362, ZNF420, ZNF444, ZNF513, ZNF524, ZNF592, ZNF597, ZNF598, ZNF629, ZNF655, ZNF667, ZNF704, ZNF710, ZNF768, ZNF865, ZSCAN21, ZXDA,
ZXDB
